resistance to chemicals: decreased (idarubicin)
Saccharomyces cerevisiae S288C, Saccharomyces Genome Database phenotype annotations

Parent terms: is a resistance to chemicals: decreased

Genes whose perturbation gives this phenotype (141):
- AAT2 (aspartate transaminase AAT2): null, homozygous diploid, competitive growth PMID:16738548
- ARP1 (actin-related protein 1): null, homozygous diploid, competitive growth PMID:16738548
- ATG3 (Atg3p): null, homozygous diploid, competitive growth PMID:16738548
- BCK1 (mitogen-activated protein kinase kinase kinase BCK1): null, homozygous diploid, competitive growth PMID:16738548
- BFA1 (Bfa1p): null, homozygous diploid, competitive growth PMID:16738548
- BFR1 (Bfr1p): null, homozygous diploid, competitive growth PMID:16738548
- BRE2 (Bre2p): null, homozygous diploid, competitive growth PMID:16738548
- BSD2 (Bsd2p): null, homozygous diploid, competitive growth PMID:16738548
- BUB2 (Bub2p): null, homozygous diploid, competitive growth PMID:16738548
- CCR4 (CCR4-NOT core exoribonuclease subunit CCR4): null, homozygous diploid, competitive growth PMID:16738548
- CDC10 (septin CDC10): null, homozygous diploid, competitive growth PMID:16738548
- CHL1 (DNA helicase): null, homozygous diploid, competitive growth PMID:16738548
- CLA4 (serine/threonine protein kinase CLA4): null, homozygous diploid, competitive growth PMID:16738548
- CLB5 (B-type cyclin CLB5): null, homozygous diploid, competitive growth PMID:16738548
- CLN3 (cyclin CLN3): null, homozygous diploid, competitive growth PMID:16738548
- CSM3 (Csm3p): null, homozygous diploid, competitive growth PMID:16738548
- CUE1 (Cue1p): null, homozygous diploid, competitive growth PMID:16738548
- DAL81 (Dal81p): null, homozygous diploid, competitive growth PMID:16738548
- DAL82 (Dal82p): null, homozygous diploid, competitive growth PMID:16738548
- DBF2 (serine/threonine-protein kinase DBF2): null, homozygous diploid, competitive growth PMID:16738548
- DDC1 (Ddc1p): null, homozygous diploid, competitive growth PMID:16738548
- DFP4 (DUP240 family protein): null, homozygous diploid, competitive growth PMID:16738548
- DIG1 (Dig1p): null, homozygous diploid, competitive growth PMID:16738548
- DPB4 (DNA polymerase epsilon noncatalytic subunit): null, homozygous diploid, competitive growth PMID:16738548
- DRS2 (aminophospholipid-translocating P4-type ATPase DRS2): null, homozygous diploid, competitive growth PMID:16738548
- DUN1 (serine/threonine protein kinase DUN1): null, homozygous diploid, competitive growth PMID:16738548
- ETT1 (Ett1p): null, homozygous diploid, competitive growth PMID:16738548
- EXO1 (Rad2 family nuclease EXO1): null, homozygous diploid, competitive growth PMID:16738548
- FDO1 (Fdo1p): null, homozygous diploid, competitive growth PMID:16738548
- FKH2 (forkhead family transcription factor FKH2): null, homozygous diploid, competitive growth PMID:16738548
- FUN30 (DNA-dependent ATPase FUN30): null, homozygous diploid, competitive growth PMID:16738548
- GAL1 (galactokinase): null, homozygous diploid, competitive growth PMID:16738548
- GCS1 (GTPase-activating protein GCS1): null, homozygous diploid, competitive growth PMID:16738548
- GPM2 (phosphoglycerate mutase family protein GPM2): null, homozygous diploid, competitive growth PMID:16738548
- GPX2 (glutathione peroxidase GPX2): null, homozygous diploid, competitive growth PMID:16738548
- HAL5 (protein kinase HAL5): null, homozygous diploid, competitive growth PMID:16738548
- HAL9 (Hal9p): null, homozygous diploid, competitive growth PMID:16738548
- HOM6 (homoserine dehydrogenase): null, homozygous diploid, competitive growth PMID:16738548
- HST3 (NAD-dependent histone deacetylase HST3): null, homozygous diploid, competitive growth PMID:16738548
- IDP1 (isocitrate dehydrogenase (NADP(+)) IDP1): null, homozygous diploid, competitive growth PMID:16738548
- ILV1 (threonine ammonia-lyase ILV1): null, homozygous diploid, competitive growth PMID:16738548
- IMP21 (Imp21p): null, homozygous diploid, competitive growth PMID:16738548
- IRA2 (Ras GTPase activating protein IRA2): null, homozygous diploid, competitive growth PMID:16738548
- IRC16 (Irc16p): null, homozygous diploid, competitive growth PMID:16738548
- IRE1 (bifunctional endoribonuclease/protein kinase IRE1): null, homozygous diploid, competitive growth PMID:16738548
- JEM1 (Jem1p): null, homozygous diploid, competitive growth PMID:16738548
- JID1 (Jid1p): null, homozygous diploid, competitive growth PMID:16738548
- JNM1 (Jnm1p): null, homozygous diploid, competitive growth PMID:16738548
- KAR9 (Kar9p): null, homozygous diploid, competitive growth PMID:16738548
- LDB16 (Ldb16p): null, homozygous diploid, competitive growth PMID:16738548
- LDB7 (Ldb7p): null, homozygous diploid, competitive growth PMID:16738548
- LTE1 (mitotic regulator LTE1): null, homozygous diploid, competitive growth PMID:16738548
- MEC3 (Mec3p): null, homozygous diploid, competitive growth PMID:16738548
- MET32 (Met32p): null, homozygous diploid, competitive growth PMID:16738548
- MIX23 (Mix23p): null, homozygous diploid, competitive growth PMID:16738548
- MMS4 (Mms4p): null, homozygous diploid, competitive growth PMID:16738548
- MNL1 (alpha-1,2-mannosidase MNL1): null, homozygous diploid, competitive growth PMID:16738548
- MRC1 (chromatin-modulating protein MRC1): null, homozygous diploid, competitive growth PMID:16738548
- MRX15 (Mrx15p): null, homozygous diploid, competitive growth PMID:16738548
- MSN5 (karyopherin MSN5): null, homozygous diploid, competitive growth PMID:16738548
- MUS81 (Mus81p): null, homozygous diploid, competitive growth PMID:16738548
- NAB6 (Nab6p): null, homozygous diploid, competitive growth PMID:16738548
- NFI1 (SUMO ligase NFI1): null, homozygous diploid, competitive growth PMID:16738548
- NOP6 (Nop6p): null, homozygous diploid, competitive growth PMID:16738548
- NRM1 (Nrm1p): null, homozygous diploid, competitive growth PMID:16738548
- NUP188 (Nup188p): null, homozygous diploid, competitive growth PMID:16738548
- NUP60 (FG-nucleoporin NUP60): null, homozygous diploid, competitive growth PMID:16738548
- PDR1 (drug-responsive transcription factor PDR1): null, homozygous diploid, competitive growth PMID:16738548
- PHO23 (Pho23p): null, homozygous diploid, competitive growth PMID:16738548
- PPH3 (phosphoprotein phosphatase PP4 catalytic subunit PPH3): null, homozygous diploid, competitive growth PMID:16738548
- PPM1 (leucine carboxy methyltransferase): null, homozygous diploid, competitive growth PMID:16738548
- PSP2 (Psp2p): null, homozygous diploid, competitive growth PMID:16738548
- PSY2 (Psy2p): null, homozygous diploid, competitive growth PMID:16738548
- PSY4 (Psy4p): null, homozygous diploid, competitive growth PMID:16738548
- PTR2 (Ptr2p): null, homozygous diploid, competitive growth PMID:16738548
- PXP2 (Pxp2p): null, homozygous diploid, competitive growth PMID:16738548
- RAD17 (Rad17p): null, homozygous diploid, competitive growth PMID:16738548
- RAD24 (Rad24p): null, homozygous diploid, competitive growth PMID:16738548
- RAD50 (MRX complex DNA-binding subunit): null, homozygous diploid, competitive growth PMID:16738548
- RAD51 (recombinase RAD51): null, homozygous diploid, competitive growth PMID:16738548
- RAD57 (putative DNA-dependent ATPase RAD57): null, homozygous diploid, competitive growth PMID:16738548
- RAD59 (Rad59p): null, homozygous diploid, competitive growth PMID:16738548
- RAD61 (Rad61p): null, homozygous diploid, competitive growth PMID:16738548
- RAD9 (chromatin-binding protein RAD9): null, homozygous diploid, competitive growth PMID:16738548
- RAV1 (Rav1p): null, homozygous diploid, competitive growth PMID:16738548
- RAV2 (Rav2p): null, homozygous diploid, competitive growth PMID:16738548
- RDH54 (DNA-dependent ATPase RDH54): null, homozygous diploid, competitive growth PMID:16738548
- RPL15B (60S ribosomal protein eL15 RPL15B): null, homozygous diploid, competitive growth PMID:16738548
- RPL20A (60S ribosomal protein eL20 RPL20A): null, homozygous diploid, competitive growth PMID:16738548
- RRD1 (peptidylprolyl isomerase RRD1): null, homozygous diploid, competitive growth PMID:16738548
- RRM3 (DNA helicase): null, homozygous diploid, competitive growth PMID:16738548
- RTT101 (cullin RTT101): null, homozygous diploid, competitive growth PMID:16738548
- RXT2 (Rxt2p): null, homozygous diploid, competitive growth PMID:16738548
- SAC7 (GTPase-activating protein SAC7): null, homozygous diploid, competitive growth PMID:16738548
- SAE2 (ssDNA endodeoxyribonuclease SAE2): null, homozygous diploid, competitive growth PMID:16738548
- SAP30 (Sap30p): null, homozygous diploid, competitive growth PMID:16738548
- SDC1 (Sdc1p): null, homozygous diploid, competitive growth PMID:16738548
- SET5 (S-adenosylmethionine-dependent methyltransferase): null, homozygous diploid, competitive growth PMID:16738548
- SGF29 (Sgf29p): null, homozygous diploid, competitive growth PMID:16738548
- SGS1 (ATP-dependent DNA helicase SGS1): null, homozygous diploid, competitive growth PMID:16738548
- SHE1 (She1p): null, homozygous diploid, competitive growth PMID:16738548
- SIS2 (phosphopantothenoylcysteine decarboxylase complex subunit SIS2): null, homozygous diploid, competitive growth PMID:16738548
- SLT2 (mitogen-activated serine/threonine-protein kinase SLT2): null, homozygous diploid, competitive growth PMID:16738548
- SOP4 (Sop4p): null, homozygous diploid, competitive growth PMID:16738548
- SRS2 (DNA helicase SRS2): null, homozygous diploid, competitive growth PMID:16738548
- SSD1 (mRNA-binding translational repressor SSD1): null, homozygous diploid, competitive growth PMID:16738548
- STV1 (H(+)-transporting V0 sector ATPase subunit a): null, homozygous diploid, competitive growth PMID:16738548
- SUM1 (Sum1p): null, homozygous diploid, competitive growth PMID:16738548
- SWD1 (COMPASS subunit protein SWD1): null, homozygous diploid, competitive growth PMID:16738548
- SWD3 (Swd3p): null, homozygous diploid, competitive growth PMID:16738548
- SWI6 (transcriptional regulator SWI6): null, homozygous diploid, competitive growth PMID:16738548
- TDP1 (tyrosyl-DNA phosphodiesterase 1): null, homozygous diploid, competitive growth PMID:16738548
- TEL1 (DNA-binding protein kinase TEL1): null, homozygous diploid, competitive growth PMID:16738548
- THR1 (homoserine kinase): null, homozygous diploid, competitive growth PMID:16738548
- TMA46 (translation machinery-associated protein TMA46): null, homozygous diploid, competitive growth PMID:16738548
- TOF1 (Tof1p): null, homozygous diploid, competitive growth PMID:16738548
- TRE1 (Tre1p): null, homozygous diploid, competitive growth PMID:16738548
- TRK1 (Trk1p): null, homozygous diploid, competitive growth PMID:16738548
- UBC4 (E2 ubiquitin-conjugating protein UBC4): null, homozygous diploid, competitive growth PMID:16738548
- UBR1 (E3 ubiquitin-protein ligase UBR1): null, homozygous diploid, competitive growth PMID:16738548
- UFD2 (ubiquitin-ubiquitin ligase UFD2): null, homozygous diploid, competitive growth PMID:16738548
- ULS1 (translocase ULS1): null, homozygous diploid, competitive growth PMID:16738548
- URA5 (orotate phosphoribosyltransferase URA5): null, homozygous diploid, competitive growth PMID:16738548
- URA7 (CTP synthase URA7): null, homozygous diploid, competitive growth PMID:16738548
- VMS1 (Vms1p): null, homozygous diploid, competitive growth PMID:16738548
- VOA1 (Voa1p): null, homozygous diploid, competitive growth PMID:16738548
- WSC2 (Wsc2p): null, homozygous diploid, competitive growth PMID:16738548
- YAP1 (DNA-binding transcription factor YAP1): null, homozygous diploid, competitive growth PMID:16738548
- YBR027C (uncharacterized protein): null, homozygous diploid, competitive growth PMID:16738548
- YBR099C: null, homozygous diploid, competitive growth PMID:16738548
- YBR224W: null, homozygous diploid, competitive growth PMID:16738548
- YDR149C: null, homozygous diploid, competitive growth PMID:16738548
- YDR203W: null, homozygous diploid, competitive growth PMID:16738548
- YDR271C: null, homozygous diploid, competitive growth PMID:16738548
- YDR290W: null, homozygous diploid, competitive growth PMID:16738548
- YIM1 (Yim1p): null, homozygous diploid, competitive growth PMID:16738548
- YJR142W (uncharacterized protein): null, homozygous diploid, competitive growth PMID:16738548
- YKL033W-A (haloacid dehalogenase superfamily protein): null, homozygous diploid, competitive growth PMID:16738548
- YKR073C (uncharacterized protein): null, homozygous diploid, competitive growth PMID:16738548
- YNL108C (uncharacterized protein): null, homozygous diploid, competitive growth PMID:16738548
- YPT35 (Ypt35p): null, homozygous diploid, competitive growth PMID:16738548
